Organism: Homo sapiens
Source: Enrichr library ARCHS4 TFs Coexp
Set type: genes whose expression correlates most with the named gene across public RNA-seq samples
Resource: http://amp.pharm.mssm.edu/archs4

Genes (299):
AC007016.3, ACAT2, ACTBP7, ACTMAP, ACTR1B, ADAM1A, ADAT2, ADGRB3, ADRB3, ALKBH1, ANKLE1, ARL10, ARMCX5, ASPRV1, ATAT1, BCDIN3D, BEST3, BEX4, BFAR, BIRC6, BLCAP, BMS1P9, BNIP3P1, BRD8, BTBD17,
BTBD8, C12orf76, C18orf32, C3orf18, C8orf76, CBX5, CCDC90B, CDH12, CDH2, CEP170P1, CERS5, CHURC1-FNTB, CIAO3, CLHC1, CLYBL, CNN3, CNTNAP2, COQ10B, COQ10BP2, COX7BP1, CRMP1, CSTPP1, CTD-2046J7.1, CTD-3006G17.2, CXADR,
CYB5R5, CYP20A1, DCAKD, DGKG, DLX1, DLX5, DOK7, DPYSL5, DUSP4, DUSP6, EIF2S2, EIF4A1P12, EIF4G2, ELAVL1, ELF1, ERAL1, ERCC8, ERV3-1, ETV4, FAABTP, FAM151B, FAM241B, FBXL2, FBXW2, FEZ1,
FGF13, FICD, FNBP1L, FNTB, FXYD5, FXYD6, FZD3, GAD1, GAPDHP1, GAPDHP2, GAPDHP21, GAPDHP24, GAPDHP27, GAPDHP28, GAPDHP33, GAPDHP36, GAPDHP38, GAPDHP39, GAPDHP40, GAPDHP41, GAPDHP42, GAPDHP44, GAPDHP45, GAPDHP46, GAPDHP52,
GAPDHP60, GAPDHP61, GAPDHP62, GAPDHP63, GAPDHP64, GAPDHP65, GAPDHP66, GAPDHP67, GAPDHP68, GAPDHP69, GAPDHP70, GAPDHP71, GAPDHP72, GAPDHP73, GAPDHP75, GDAP1, GNG2, GORASP1, GPAT4, GPKOW, GPN2, GRPEL2, GRPEL2P2, GSTA4, HACD3,
HADHA, HDAC2, HDGFP1, HEMK1, HMGCS1, HMGN1, HSDL1, JPT1, KANK1, KCNIP1, KCNJ14, KICS2, KPTN, LGALS3, LINC02210, LRPAP1, LRRC57, LYSMD4, LZTS1, MACROH2A2, MAEA, MAGED1, MAGED2, MAGED4, MAGED4B,
MAP2, MAP2K3, MARCHF5, METTL8, MLLT10P2, MLLT11, MORN4, MRM1, MRPL19, MRPS26, MRPS27, MTHFD2L, NAIF1, NARF, NIPSNAP1, NKAIN3, NKAP, NR2E1, NREP, NSMCE2, NT5C3B, NUDT13, ORMDL1, OTUD6B, PAFAH1B3,
PANK3, PANX1, PCDHB2, PDZD9, PEX12, PGBD4P1, PGGT1B, PIGL, PIH1D1, PJA1, PMFBP1, PNMA1, PNO1, POFUT3, POLR2C, PPCDC, PPP1R1C, PPP2R5E, PROS1, PROS2P, PSMB1, PSMB4, PSMC6, PSMD11, PSPHP1,
QTGAL, RAB41, RAB7A, RARS2, RBM14-RBM4, RBM4, RBM4B, RFX3, RNASEH2A, RNF26, RNFT2, RP11-104G3.2, RP11-104G3.7, RP11-12A20.7, RP11-157L3.11, RP11-159J3.1, RP11-17M15.2, RP11-293I14.2, RP11-347H15.2, RP11-378G13.2, RP11-44N17.1, RP11-504P24.3, RP11-616K22.1, RP11-80H5.5, RPL7AP28,
RPSAP41, S100A6, SASS6, SERBP1P3, SERPINB1, SETMAR, SLC35E3, SLC35E4, SLC39A3, SLC67A2, SLCO4A1, SLIT2, SMARCB1, SNCAIP, SNRNP40, SPRY2, SRFBP1, SSBP2, STN1, STRC, STX17, STX6, SUV39H1, TADA1, TAS2R19,
TAS2R63P, TAS2R64P, TBC1D20, TBCB, TBX19, TCAF1P1, TMED10, TMED10P1, TMED10P2, TMEM161B, TMEM161BP1, TMEM25, TMEM35A, TMEM41A, TRIB2, TRIM39, TTC23, TTC3, TUBA1A, TUBB, TUBB2A, TUBB2B, TUBB2BP1, TUBB3, UBE2K,
USP11, VN1R83P, VTI1A, WASF1, WDR73, WSB1, YARS2, YIPF3, YWHAQ, ZDHHC15, ZHX1-C8orf76, ZIK1, ZNF121, ZNF383, ZNF404, ZNF416, ZNF491, ZNF606, ZNF627, ZNF708, ZNF71, ZNF764, ZSCAN21, ZSCAN22

Gene list: ZNF346 human tf ARCHS4 coexpression
